regulation of toll-like receptor 4 signaling pathway (GO:0034143)
Homo sapiens, miEAA, GO Annotations indirect mature

microRNAs (48):
hsa-let-7b-5p hsa-let-7e-5p hsa-miR-124-3p hsa-miR-1250-3p hsa-miR-1296-5p hsa-miR-1343-5p hsa-miR-182-5p hsa-miR-192-5p hsa-miR-21-5p hsa-miR-214-3p hsa-miR-215-5p hsa-miR-24-3p hsa-miR-2909 hsa-miR-3127-3p hsa-miR-3148 hsa-miR-3164 hsa-miR-32-5p hsa-miR-320a-3p hsa-miR-324-3p hsa-miR-335-3p hsa-miR-340-5p hsa-miR-3609 hsa-miR-375-3p hsa-miR-423-3p hsa-miR-4284
hsa-miR-4512 hsa-miR-4640-3p hsa-miR-484 hsa-miR-485-5p hsa-miR-506-3p hsa-miR-526b-5p hsa-miR-548ah-5p hsa-miR-564 hsa-miR-5696 hsa-miR-579-3p hsa-miR-664b-3p hsa-miR-6756-3p hsa-miR-6781-5p hsa-miR-6809-5p hsa-miR-6820-3p hsa-miR-6895-5p hsa-miR-7160-3p hsa-miR-7977 hsa-miR-877-3p hsa-miR-92a-3p hsa-miR-92b-3p hsa-miR-939-5p hsa-miR-96-5p
